Disease: torsion dystonia 1
Species: Homo sapiens
Database: Rat Genome Database disease ontology annotations
Description: A generalized dystomia characterized by autosomal dominant inheritance of dystonia usually presenting initially as focal, typically in the limbs, but often generalizes with age that has material basis in heterozygous mutation in the TOR1A gene on chromosome 9q34.
Identifier: DOID:0060730
Synonyms: dystonia musculorum deformans 1; dystonia musculorum deformans type 1; DYT1; early-onset generalized torsion dystonia; Early-Onset Primary Dystonia; Early onset torsion dystonia
Parent terms: is a autosomal dominant disease; is a Dystonia Musculorum Deformans
Evidence codes: EXP inferred from experiment; IAGP association of genotype and phenotype; ISS sequence or structural similarity

Genes annotated directly (1):
- TOR1A (torsin family 1 member A): EXP from CTD; IAGP from ClinVar; IAGP from OMIM; 6 more
